microRNA set: response to immobilization stress
Species: Homo sapiens
Database: miEAA, miRPathDB GO Biological process mature

microRNAs (6):
- hsa-miR-29a-3p
- hsa-miR-223-3p
- hsa-miR-221-3p
- hsa-miR-590-5p
- hsa-miR-452-5p
- hsa-miR-29b-3p
